GTPase regulator activity
Xenopus laevis, Gene Ontology annotations

Binds to and modulates the activity of a GTPase.

Identifier: GO:0030695
Parent terms: is a nucleoside-triphosphatase regulator activity
Child terms with annotated genes: guanyl-nucleotide exchange factor activity (192); GDP-dissociation inhibitor activity (13); GTPase activator activity (191)
Aspect: molecular function
Further genes annotated only to more specific terms: 374
Evidence codes: IEA electronic annotation

Genes annotated directly: enables, IEA (19):
chn2.L chn2.S gpsm1.L gpsm1.S gpsm2.L gpsm2.S gpsm3.L gpsm3.S plekhg5.L plekhg5.S rasgef1a.L rasgef1b.L rasgef1b.S rgs12.S rgs14.L rgs14.S tbc1d20.2.L tbc1d20.L tbc1d20.S
